ARNT (aryl hydrocarbon receptor nuclear translocator)
Homo sapiens, ChEA3 tissue library, other lower GI

Content: genes co-expressed with the factor in samples of this tissue

Co-expressed genes (300):
POGK, CAPRIN1, BICRAL, SLC9D1, MARF1, OXSR1, RALGAPB, TJP1, CSRNP2, RANBP9, RABEP1, ENTPD4, AGO4, SEC24B, RYK, NT5C2, MCMBP, KIDINS220, MEF2A, NCOA3, IQGAP1, EIF4G2, RC3H2, JAK1, WAC,
GSPT1, ARHGAP21, WDR48, PDGFRA, SLC71A1, ATP2A2, XPO7, DNAJC13, ATP2B4, WDR11, BTBD1, RNF38, NPEPPS, EFCAB14, PTPRM, CCDC6, ECPAS, MCFD2, OSBPL9, ZBTB5, TSC1, AP1G1, TRAPPC11, RAPH1, SPART,
KLHL9, GOLGA5, OGT, RPRD1B, ATG2B, UBE4A, ATP2C1, POLR2M, RASA1, ATMIN, TXNIP, RBM12, ELP1, OGA, ICE1, WDR26, SEC23IP, SEPTIN10, SLC7A6, SEPTIN2, ZFYVE9, ZKSCAN8, PAK2, ARHGEF12, CSDE1,
PAFAH1B1, ITPRID2, AFF1, PTPN11, TPP2, COG3, HBP1, NSF, SERINC1, KLHL12, FBXW2, SP1, WDR19, CUL4A, SPAG9, WDR47, FHIP2A, TOR1AIP1, RBL2, ZC3H11A, ZSCAN26, FBXO38, SPIRE1, AFF4, TNKS2,
FOXJ3, TAB2, GNAI1, ETF1, CDC23, CNOT8, PTGR3, GNA13, TNKS, WNK1, RAB3GAP1, LATS1, MAP3K7, DDX47, CUL3, MAPK1, ADNP, EPC2, NIPAL2, ANKRD28, COPB1, MTMR10, ANTXR2, PDCD6IP, ANKRD10,
PLEKHA8, CDK13, CDV3, UBQLN1, SARAF, ZC3H7A, LRP11, TEAD1, PDS5A, MEX3C, SS18, ZMYND11, SEC24D, ADAM17, PRKAR1A, TRAK2, TRIM44, RCOR1, CAPN2, KCTD20, ZBTB39, KIF13A, UBP1, RCBTB1, PPP3CB,
HECTD1, EPS8, CEP120, UBTD2, EPG5, GRSF1, CLDND1, DIXDC1, ATXN7, UBR5, RPS6KC1, CCDC50, SACM1L, HIPK1, RGL1, TBC1D9, WTAP, MED23, ASXL2, MED13L, PJA2, DYRK1A, FBXL3, ITGB1, SERINC3,
GTF3C4, NUP98, PKD2, WDR75, PRDM4, PPP4R1, ACTR3, EIF4EBP2, WDFY1, ZFP28, FAN1, TRIP12, EOGT, NSMAF, FUBP3, USO1, YWHAQ, ZBTB1, LAMB1, CASC3, SLC35A5, TCF12, COPB2, BRAF, PIK3R4,
RAB11FIP1P1, DDX42, BPNT2, COG6, SOS1, DHX15, MAP3K4, MAP4K3, PTPN12, GSK3B, TUB, POGZ, HERPUD2, KAT6A, ZNF623, MORF4L2, RAB10, CAMSAP2, ATAD1, STON1, FBXW11, SNX25, KPNA4, MED13, PDE8A,
IBTK, PRKCI, ANKIB1, SF3B1, BTRC, KBTBD2, NUP133, AREL1, NUP160, ZFX, PGM3, ADAM9, WWC2, SEC31A, IPO8, OSBPL3, MED14, BMPR2, NCKAP1, OCRL, MAP2K4, TMEM39A, GPR107, TENT2, ZNF75D,
USP24, ZNF12, LEPROT, MAPK14, SPTLC1, YWHAG, ZFAND5, NRAS, CLTC, DICER1, UBR7, WWP1, CDC42BPA, DMTF1, MTMR2, SMAD4, SCAF8, TRAF5, CDC16, SNX1, MAPK8, RAPGEF2, RAB3GAP2, BIVM-ERCC5, MTRR,
INPP4A, SNX19, NCOA2, NFAT5, ZNF621, TMED8, SLK, STAG1, GIT2, TMEM245, CTD-2010I16.1, DDX3X, ARFGEF1, HELZ, UBR1, PRRC1, NOTCH2, CAMSAP1, DDX5, NCBP1, FNTA, UTP25, SLC71A2, MIA3, PSME4
